Set: sister chromatid segregation (GO:0000819)
Species: Caenorhabditis elegans
Database: WormEnrichr library Coexpression Predicted GO Biological Process 2018
Set type: genes predicted for the term from their co-expression with genes already linked to it

Genes (186):
ama-1, ani-1, apc-1, apc-17, apr-1, arid-1, aspm-1, athp-2, atl-1, atm-1, bmk-1, capg-1, ccar-1, cdk-2, cdt-2, ced-3, ced-9, cku-70, clk-2, cmtr-1, cpsf-1, crml-1, cye-1, cyk-4, dcr-1,
depd-5, dhc-1, dna-2, dog-1, dpy-28, drp-1, drsh-1, dsh-2, ect-2, eel-1, efl-1, egl-45, emb-5, ergo-1, evl-14, F25G6.9, fcd-2, gcn-2, gex-3, glp-1, gon-4, hat-1, hcf-1, hcp-1, hcp-2,
hcp-4, hcp-6, him-1, him-17, him-6, hira-1, hrde-1, hsr-9, htp-3, icp-1, ifet-1, imb-2, imb-3, ints-1, ints-2, isw-1, K12D12.5, kin-4, klp-18, klp-19, lem-3, let-363, let-418, let-711, let-765,
let-99, lex-1, lin-13, lin-35, lin-36, lin-38, lin-5, mat-1, math-33, mcd-1, mcm-10, mcm-4, mcm-7, mel-28, mep-1, mes-4, met-2, mog-1, mre-11, msh-2, msh-6, mtr-4, mus-101, mut-7, nasp-2,
nfi-1, nmy-2, nop-1, npp-10, npp-14, npp-15, npp-21, npp-3, npp-6, npp-7, npp-8, orc-1, par-3, par-4, parg-1, phf-10, pig-1, plk-1, pold-1, pole-1, polq-1, prg-1, prp-8, psme-4, rad-50,
rcor-1, rga-3, rga-4, rgr-1, rha-1, rict-1, rod-1, rpn-2, rrf-3, rsa-2, rtel-1, scc-1, scc-2, scc-3, sep-1, set-9, sftb-1, sin-3, sinh-1, smc-4, smgl-2, snf-6, snrp-200, spd-1, spd-2,
spd-5, spdl-1, spr-5, spt-16, spt-5, srgp-1, ssl-1, sur-2, syf-3, T16G12.6, taf-1, taf-6.2, tbcd-1, tbck-1, teg-4, thoc-1, thoc-2, tim-1, tlk-1, top-2, tra-2, trr-1, uba-2, ubq-1, ubr-5,
ulp-2, unc-40, unc-71, wee-1.3, wrn-1, xpf-1, xpo-1, Y57A10A.31, zen-4, zyg-12, zyg-9
